Sphingobium indicum B90A: curated Gene Ontology annotations
Source: UniProt-GOA
Evidence codes: ISS sequence or structural similarity

periplasmic space (cellular component, GO:0042597)
- linA1 (Hexachlorocyclohexane dehydrochlorinase 1): located in, ISS
- linB (Haloalkane dehalogenase): located in, ISS
- linA2 (Hexachlorocyclohexane dehydrochlorinase 2): located in, ISS

2,5-dichloro-2,5-cyclohexadiene-1,4-diol dehydrogenase activity (molecular function, GO:0018502)
- linB: enables, ISS
- linX (2,5-dichloro-2,5-cyclohexadiene-1,4-diol dehydrogenase LinX): enables, ISS
